Organism: Saccharomyces cerevisiae
Source: YeastEnrichr library GO Biological Process 2018
Set type: genes annotated to a Gene Ontology biological process

Genes (27):
- BCP1 (protein-transporting protein BCP1)
- CLB1 (B-type cyclin CLB1)
- CLB2 (B-type cyclin CLB2)
- CLB3 (B-type cyclin CLB3)
- CLB4 (B-type cyclin CLB4)
- CLB5 (B-type cyclin CLB5)
- CLB6 (B-type cyclin CLB6)
- CLN1 (cyclin CLN1)
- CLN2 (cyclin CLN2)
- CLN3 (cyclin CLN3)
- DBF4 (protein serine/threonine kinase activating protein DBF4)
- KOG1 (ubiquitin-binding TORC1 subunit KOG1)
- MIH1 (putative tyrosine protein phosphatase MIH1)
- MSG5 (tyrosine/serine/threonine protein phosphatase MSG5)
- PCL1 (Pcl1p)
- PCL10 (Pcl10p)
- PCL2 (cyclin PCL2)
- PCL7 (Pcl7p)
- PHO80 (Pho80p)
- PKH1 (serine/threonine protein kinase PKH1)
- PKH2 (serine/threonine protein kinase PKH2)
- PTC2 (type 2C protein phosphatase PTC2)
- PTC3 (type 2C protein phosphatase PTC3)
- SDP1 (mitogen-activated protein kinase tyrosine protein phosphatase SDP1)
- SIC1 (cyclin-dependent protein serine/threonine kinase inhibiting protein SIC1)
- SWE1 (tyrosine protein kinase SWE1)
- TFB3 (TFIIH/NER complex subunit TFB3)

Gene list: regulation of protein serine/threonine kinase activity (GO:0071900)
